# vesicle cytoskeletal trafficking

Organism: Drosophila melanogaster
Source: Gene Ontology annotations
Aspect: biological process
Evidence codes: IBA biological aspect of ancestor

The directed movement of a vesicle along a cytoskeletal fiber such as a microtubule or and actin filament, mediated by motor proteins.

Genes annotated directly (2):
- Hap40 (Huntingtin-associated protein 40 kDa): involved in, IBA
- Golgin104 (Golgin 104): involved in, IBA

Further genes annotated to more specific terms (13):
Vamp7, Cln3, Khc, milt, nudE, Aplip1, Liprin-alpha, g, Blos3, DCTN1-p150, Klp98A, htt, unc-104

Identifier: GO:0099518
Synonyms: cytoskeletal fiber-based vesicle localization; vesicle cytoskeletal transport
Parent terms: is a cytoskeleton-dependent intracellular transport; is a establishment of vesicle localization
Child terms with annotated genes: vesicle transport along microtubule (13); synaptic vesicle cytoskeletal transport (6); dense core granule cytoskeletal transport (2)
